GOMF_PROTEIN_SERINE_THREONINE_KINASE_INHIBITOR_ACTIVITY
Mus musculus, MSigDB 2026.2.Mm, GO molecular function

protein serine/threonine kinase inhibitor activity

Exact source: GO:0030291

Members (54):
- Akt1 (Akt serine/threonine kinase 1)
- Akt1s1 (AKT1 substrate 1)
- Ankrd42 (ankyrin repeat domain 42)
- Atad3a (ATPase family, AAA domain containing 3A)
- Camk2n1 (calcium/calmodulin-dependent protein kinase II inhibitor 1)
- Camk2n2 (calcium/calmodulin-dependent protein kinase II inhibitor 2)
- Casp3 (caspase 3)
- Cdkn1a (cyclin dependent kinase inhibitor 1A)
- Cdkn1b (cyclin dependent kinase inhibitor 1B)
- Cdkn1c (cyclin dependent kinase inhibitor 1C)
- Cdkn2a (cyclin dependent kinase inhibitor 2A)
- Cdkn2b (cyclin dependent kinase inhibitor 2B)
- Cdkn2c (cyclin dependent kinase inhibitor 2C)
- Cdkn2d (cyclin dependent kinase inhibitor 2D)
- Cib1 (calcium and integrin binding 1)
- Cit (citron)
- Deptor (DEP domain containing MTOR-interacting protein)
- Gstp1 (glutathione S-transferase, pi 1)
- Hexim1 (hexamethylene bis-acetamide inducible 1)
- Hexim2 (hexamethylene bis-acetamide inducible 2)
- Hspa5 (heat shock protein family A (Hsp70) member 5)
- Hspb1 (heat shock protein family B (small) member 1)
- Htra2 (HtrA serine peptidase 2)
- Inca1 (inhibitor of CDK, cyclin A1 interacting protein 1)
- Inka1 (inka box actin regulator 1)
- Inka2 (inka box actin regulator 2)
- Kat2b (K(lysine) acetyltransferase 2B)
- Lrp6 (low density lipoprotein receptor-related protein 6)
- Macroh2a1 (macroH2A.1 histone)
- Pja2 (praja ring finger ubiquitin ligase 2)
- Pkia (protein kinase inhibitor, alpha)
- Pkib (protein kinase inhibitor beta, cAMP dependent, testis specific)
- Pkig (protein kinase inhibitor, gamma)
- Ppef2 (protein phosphatase, EF hand calcium-binding domain 2)
- Ppp5c (protein phosphatase 5, catalytic subunit)
- Prex1 (phosphatidylinositol-3,4,5-trisphosphate-dependent Rac exchange factor 1)
- Prex2 (phosphatidylinositol-3,4,5-trisphosphate-dependent Rac exchange factor 2)
- Prkag2 (protein kinase, AMP-activated, gamma 2 non-catalytic subunit)
- Prkar1a (protein kinase, cAMP dependent regulatory, type I, alpha)
- Prkar1b (protein kinase, cAMP dependent regulatory, type I beta)
- Prkar2a (protein kinase, cAMP dependent regulatory, type II alpha)
- Prkar2b (protein kinase, cAMP dependent regulatory, type II beta)
- Prkch (protein kinase C, eta)
- Rab13 (RAB13, member RAS oncogene family)
- Rack1 (receptor for activated C kinase 1)
- Rasip1 (Ras interacting protein 1)
- Rptor (regulatory associated protein of MTOR, complex 1)
- Smo (smoothened, frizzled class receptor)
- Spred1 (sprouty protein with EVH-1 domain 1, related sequence)
- Spred2 (sprouty-related EVH1 domain containing 2)
- Spry2 (sprouty RTK signaling antagonist 2)
- Tesk1 (testis specific protein kinase 1)
- Trib3 (tribbles pseudokinase 3)
- Wnk1 (WNK lysine deficient protein kinase 1)
